Organism: Homo sapiens
Source: miEAA, NPInter mature

microRNAs (3):
- hsa-miR-296-3p
- hsa-miR-1208
- hsa-miR-1225-3p

microRNA set: FGFR4
